RASGRP4 (Homo sapiens): relations recorded in curated interaction databases

RASGRP4 interacts with BNIP2 (IntAct/BioGRID) [PMID 32296183]; DSG4 (IntAct/BioGRID) [PMID 28514442, 33961781]; DUSP14 (IntAct/BioGRID) [PMID 28514442, 33961781]; DYNLL1 (IntAct/BioGRID) [PMID 32296183]; HRAS (HPRD) [PMID 11880369]; HSP90B1 (IntAct/BioGRID) [PMID 30021884]; RAP1A (IntAct/BioGRID/HPRD) [PMID 11880369, 25241761]; SEC22A (IntAct/BioGRID) [PMID 32296183]; SELENBP1 (IntAct/BioGRID) [PMID 28514442]; TMPRSS4 (IntAct/BioGRID) [PMID 32296183].